Organism: Gallus gallus
Source: Gene Ontology annotations
Aspect: biological process
Evidence codes: IEA electronic annotation

Genes annotated directly (2):
- HOOK3 (hook microtubule tethering protein 3): involved in, IEA
- PCM1 (pericentriolar material 1): involved in, IEA

GO term: interkinetic nuclear migration
The movement of the nucleus of the ventricular zone cell between the apical and the basal zone surfaces. Mitosis occurs when the nucleus is near the apical surface, that is, the lumen of the ventricle.
Identifier: GO:0022027
Parent terms: is a nuclear migration; part of cell proliferation in forebrain
